Ventromedial hypothalamic nucleus
Mus musculus, Enrichr library Allen Brain Atlas

Set type: genes expressed above or below the brain average in a brain structure
Resource: http://www.brain-map.org/

Up-regulated or higher (405):
Aarsd1, Abcc9, Accs, Acp2, Adamts1, Adcy6, Adcyap1, Adgrg1, Adgrl2, Aff4, Agrp, Aimp2, Akr1b10, Alkbh3, Alox12, Alox12b, Alpk3, Alppl2, Amigo2, Anapc4, Anks6, Ar, Arg1, Arhgap36, Arhgdia,
Arl6, Arr3, Asb4, Ascl2, Atg10, Atg16l2, Atoh1, Atxn2l, Avp, Axl, Baiap2l2, Barx2, Baz2b, Brd1, Brd8, Btg3, C11ORF85, C11ORF91, C14ORF119, C16ORF52, C17ORF74, C17ORF80, C19ORF47, C2ORF49, C2ORF68,
C8ORF37, Calcr, Camsap1, Cartpt, Cbx5, Ccdc15, Ccdc8, Ccl24, Ccn4, Ccnb1, Cd44, Cd63, Cd8b1, Cdh4, Cdhr2, Cdk20, Cenpq, Cfd, Cited1, Ciz1, Clcc1, Clrn3, Clu, Cmtm4, Cnn2,
Colec11, Coq8b, Cpa1, Crabp1, Crtc3, Crx, Crybg2, Cst11, Csta1, Ctss, Cul7, Cxcl10, Cyp26a1, Ddx19b, Ddx39a, Ddx39b, Ddx55, Dhcr7, Disp3, Dlx1, Dnajc16, Dnase2a, Doc2b, Donson, Dpm3,
Dync2h1, E2f2, Ears2, Ecel1, Efhd1, Efna5, Egf, Eif4a3, Eno4, Eps8l1, Erlin2, Erp29, Erp44, Esr1, Esyt3, Ets2, F3, Fam193a, Fastkd5, Fbxl12, Fbxo10, Fcer1g, Fcrla, Fezf1, Fgfr3,
Fkbp6, Foxb1, Foxl1, Frg1, Frzb, Fscn2, Fzd5, G3bp1, G6pc1, Gabrq, Gal, Galns, Galnt1, Gask1a, Gatc, Gdpd2, Get1, Ghrh, Gjd4, Glod5, Gna15, Gnai2, Gnb2, Golga5, Gpc3,
Gpc4, Gpr101, Gpr149, Gpr35, Gpr85, Gpx3, Grap2, Grb7, Grhl2, Gtf2h1, Gtf2h2, Gtf2i, Gtf3c2, Ngb, Hand1, Hdac7, Heatr1, Hdc, Hemgn, Hes1, Hes7, Hook3, Hoxd10, Hsd17b13, Hsd3b7,
Hspa13, Hyal1, Id4, Ift81, Il13ra1, Il27ra, Insl5, Isl1, Islr, Isyna1, Itga10, Itgb5, Itih3, Kcna5, Kcnk2, Kcnv2, KIAA0895, Kiss1, Kiss1r, Klhl36, Kmt5c, Kprp, Lancl1, Lars2, Lgals2,
Lin28b, Lman1l, Lonrf3, Lrrc42, Lsm14a, Mael, Magel2, Marco, Mc3r, Mcfd2, Mcrip2, Meox2, Mesd, MGC50722, Mki67, Mkln1, Mlc1, Mob3a, Morn1, Mov10, Mpo, Mpzl2, Mrgpre, Mrgprx2, Mrpl32,
Mrps23, Ms4a8a, Mtm1, Mtmr10, Mtx2, Myl12b, Myo1f, N4bp1, N4bp2l1, NAT6, Ndn, Nenf, Neu3, Nipal4, Nipsnap3a, Nit2, Nlrc4, Nlrp5, Nlrx1, Nol3, Npy1r, Npy2r, Nr0b1, Nr5a1, Nt5dc2,
Ntf5, Nudcd2, Odad4, Otp, Oxnad1, Oxt, P2ry14, P2ry6, P3h3, Pak3, Pcdhgc3, Pcsk1, Pcsk1n, Pctp, Pcyox1, Pdik1l, Pdyn, Peg10, Pgr, Pigl, Pkd1l1, Pkp3, Plac8l1, Plagl1, Plcd1,
Plxna3, Plxnc1, Pmch, Pnck, Poldip3, Pomc, Popdc1, Prkcsh, Prkd3, Prkg2, Prpf3, Prpsap1, Prpsap2, Prss50, Psma8, Rab27a, Rabl2, Rasgrf2, Rbm6, Rccd1, Retn, Rgs3, Rhbdd2, Ripk3, Ripply3,
Rnf138, Rnf139, Rnh1, Rnps1, Rpl3l, Rpl5, Rpn1, Rpp21, Rps12, Rps6ka6, Rps7, Rreb1, Rrh, Rtl3, Rtl5, S100pbp, Sdc2, Sdc4, Sell, Senp7, SERPINA3, Setdb2, Sft2d2, Sgpp1, Sigirr,
Six1, Slamf1, Slc17a2, Slc22a13, Slc26a8, Slc2a4, Slc5a11, Slc5a3, Slc6a6, Smad5, Smc5, Smtn, Smtnl2, Sox11, Spata24, Spint2, Spryd4, Sptlc3, Ssbp4, Ssh3, Ssr1, Ssr3, Stat3, Stat5b, Stmn4,
SULT1C3, Tac2, Taf9b, Tars1, TAS2R40, Tbc1d10c, Tbrg4, Tead2, Tfcp2, Thap1, Thsd1, Tmc4, Tmed4, Tmem161b, Tmem176a, Tmem176b, Tmem190, Tmem209, Tmem35a, Tmem89, Tmem9, Tmprss11d, Tnpo1, Tnrc6a, Top3a,
Top3b, Tra2b, Traip, Trappc5, Trim28, Trip4, Trp53, Trp53rkb, Tubg2, Txndc5, Ube2q2, Uck2, UGT2B10, Ulk3, Utf1, Vat1, Vav1, Vil1, Vkorc1, Vma22, Vps37c, Washc4, Xpc, Zfp128, Zfp346,
Zfp64, Zfyve19, Zmym3, Zmym4, Zscan10

Down-regulated or lower (409):
Abca5, Acox3, Actr6, Acvr1, Acvrl1, Adamts4, Adcy9, Adprhl1, Afap1, Ankrd34c, Anks1, Ano7, Apol8, Arhgap44, Arhgef3, Asap1, Asb10, Asb11, Asb13, Asxl1, Atg9a, Atp2c1, Atp5mg, B4galnt3, Bag5,
Borcs8, C11ORF87, C12ORF5, C14ORF2, C15ORF61, C16ORF90, C18ORF32, C1ORF111, C1ORF131, C1ORF216, C1qtnf5, C3ORF17, C4ORF36, C6ORF120, Cacng3, Cacng7, Cadps, Camk1d, Ccdc43, Ccdc60, Ccdc85b, Ccdc91, Cd207, CDK11A, Cdk16,
Cenpl, Cep152, Cerk, Cfap57, Chlsn, Chm, Ckm, Cldn16, Cnmd, Col18a1, Coro6, Cox6a1, Cpeb3, Cplx1, Crppa, Crygc, Cuedc1, Cxxc5, CYHR1, Cyp1a2, CYP2C18, Dcaf6, Ddit4, Ddx1, Dexi,
Dhx38, Diaph3, Dmrta1, Dock9, Dpy19l1, Dscam, Dusp23, Efr3a, Egln3, Ehd3, Eif1ax, Eif2a, Elavl2, Eml1, Epha8, Extl2, Fabp2, Fam131b, Fam135a, Fbxo9, Fbxw7, Fgf21, Fgf5, Fiz1, Fkbp8,
Flt3, Fmr1, Fn3k, Fndc5, Foxi2, G0s2, Galnt6, Gcnt3, Gcsh, Gipc2, Glrx, Gls2, Gnal, Gnat3, Gpr158, Gprc5a, Gsn, Gspt1, Gtpbp3, Gtsf1l, Gucy1a2, Haao, Hapln2, Heatr3, Heg1,
Hmx2, Hnrnph2, Hnrnpk, Hoxb5, Hsd17b7, Ier5l, Iffo1, Ift20, Igf1r, Il13, Il17a, Il23r, Inpp5e, Inpp5j, Ints5, Ipo7, Ipo8, Jmjd4, Jmjd6, Kcna1, Kcnab3, Kcnc3, Kcng4, Kcnj11, Kcnk1,
Kcnk6, Kcns2, Kctd18, Kdm3b, Khdc4, KIAA0355, KIAA0586, KIAA1217, KIAA1522, Klf13, Klhdc7a, Klhl38, Klhl4, Klrd1, Krt12, Krt16, Krt222, Lgi2, Lin52, Lin7a, Lipa, Llgl1, LOC100129520, LOC100132146, LOC101928220,
Lrig2, Lrrtm3, Lsm14b, Ltb, Lzts2, Map1lc3a, Map1lc3b, Map3k13, Mapk8, Max, Mbd3, Mblac2, Mecr, Meis2, Mfap3l, Mgat5b, Mgst3, Micall1, Mindy3, Mllt6, Mob4, Mphosph8, Mphosph9, Mre11a, Mrps18a,
Mrs2, Mtg1, Mthfs, Mtnr1b, Myo18a, Myo1d, Mypop, Naa50, Nacc2, Napg, Ncapd2, Ncapd3, Ndufaf4, Ndufb5, Ndufv1, Nek6, Ngrn, Nhlrc1, Nkiras1, Nln, Nrip3, Nrn1, Nudt19, Nup188, Osbp,
Oxr1, Pabir2, Pals2, Panx2, Park7, Parp1, Pax5, pc, Pccb, Pcdhb3, Pcdhb6, Pde12, Pde4a, Pdhx, Pds5a, Pdzd2, Pex5l, Pgp, Pi15, Pigo, Pip4k2c, Pitrm1, Pklr, Plch1, Pmel,
Polr1e, Pphln1, Ppp1cb, Ppp2r2d, Ppp3r2, Ppp5c, Pptc7, Pros1, Prpf40b, Prr11, Prrt3, Psmb3, Psmc1, Psme4, Ptcd3, Ptpre, Pttg1, Purb, Purg, Pxmp4, Pygo1, Pygo2, Rab11fip5, Ranbp1, Rapgef5,
Rasgef1c, Rasgrp4, Rassf3, Rassf5, Rcbtb1, Recql, Reep1, Rgs6, Rgs7bp, Rhobtb1, Rhot1, Rhou, Rnf145, Rpf1, Rpgrip1, Rps19bp1, Sack1d, Samm50, Scamp2, Sclt1, Scn1a, Scn3a, Scn4b, Scn8a, Scrt1,
Sctr, Sfmbt1, Sfmbt2, Sgca, Sgk2, Sgms2, Sh3pxd2a, Shroom2, Slc25a13, Slc25a25, Slc25a31, Slc45a1, Slc50a1, Slc6a8, Slc75a1, Smchd1, Sntn, Snx17, Sord, Spa17, Sphkap, Spsb3, Srsf4, Ss18l2, St13,
St3gal5, St3gal6, Stam, Star, Stat2, Stk39, Strbp, Stxbp4, Sun2, Supv3l1, Syt7, Taf1b, Taldo1, Tank, Tax1bp3, Tbc1d5, Tbl1xr1, Tbx20, Tcap, Tchhl1, Tdp2, Tecpr2, Tecrl, Tff1, Tfip11,
Timm10, Tjp1, Tlcd2, Tlk1, Tlk2, Tm4sf1, Tmc2, Tmed5, Tmem151b, Tmem25, Tmem26, Tmem63b, Tmem98, Tmtc2, Tnks, Tpr, Trim14, Trim16, Trim23, Trim37, Triobp, Trmt2b, Trnau1ap, Trnp1, Trp53inp2,
Tsen15, Ttc16, Ttc21a, Ttc9, Tufm, Tuft1, Tulp1, Tyro3, Ubash3b, Ube2g1, Ube3c, Ubxn8, Ugcg, Unc50, Unc79, Upk1a, UQCRHL, Usp31, Vgll3, Virma, Vwc2l, Ybx2, Yrdc, Ywhag, Zbtb42,
Zfp212, Zfp326, Zfp451, Zfp526, Zfp804a, Zkscan3, ZNF397, ZNF606, ZNF688
